Disease: autosomal recessive congenital ichthyosis 1
Species: Mus musculus
Database: Alliance of Genome Resources disease annotations
Description: An autosomal recessive congenital ichthyosis that is characterized by lamellar ichthyosis, ectropion, eclabium and hyperkeratosis that has material basis in homozygous or compound heterozygous mutation in the TGM1 gene on chromosome 14q11.2.
Identifier: DOID:0060656
Synonyms: ARCI1; AUTOSOMAL RECESSIVE CONGENITAL ICHTHYOSIS TYPE 1; bathing suit ichthyosis; collodion baby syndrome; collodion baby syndromes; collodion fetus
Parent terms: is a autosomal recessive congenital ichthyosis
Evidence codes: IEA electronic annotation; TAS traceable author statement

Associated genes (4):
- Tgm1 (transglutaminase 1, K polypeptide): implicated, TAS (Tgm1<tm1Kfyn>) PMID:9448282; TAS (Tgm1<tm1Kfyn>) PMID:11805136 | implicated via orthology, IEA based on TGM1 (Hsa)
- Abca12 (ATP-binding cassette, sub-family A member 12): implicated via orthology, IEA based on ABCA12 (Hsa)
- Abhd5 (abhydrolase domain containing 5): implicated via orthology, IEA based on ABHD5 (Hsa)
- Aloxe3 (arachidonate lipoxygenase 3): implicated via orthology, IEA based on ALOXE3 (Hsa)
